# negative regulation of binding of sperm to zona pellucida

Organism: Sus scrofa
Source: Gene Ontology annotations
Aspect: biological process
Evidence codes: IEA electronic annotation; ISS sequence or structural similarity

Any process that stops, prevents or reduces the frequency, rate or extent of binding of sperm to the zona pellucida.

Genes annotated directly (2):
- ZP4 (zona pellucida glycoprotein 4): involved in, IEA
- ZP3 (zona pellucida glycoprotein 3): involved in, ISS

Identifier: GO:2000360
Parent terms: is a negative regulation of cellular process; is a negative regulation of reproductive process; is a regulation of binding of sperm to zona pellucida
Regulates: negatively regulates binding of sperm to zona pellucida
